Organism: Homo sapiens
Source: DSigDB
Evidence: ChEMBL activity

Targets (1):
- TOP2A (DNA topoisomerase II alpha)

Compound: CHEMBL491188
